Disease: Cornelia de Lange syndrome
Species: Homo sapiens
Database: GenCC gene-disease validity submissions
Identifier: MONDO:0016033

Genes (8):
- BRD4 (bromodomain containing 4): supportive (autosomal dominant, Orphanet) PMID:29379197
- DCAF15 (DDB1 and CUL4 associated factor 15): moderate (autosomal recessive, PanelApp Australia)
- HDAC8 (histone deacetylase 8): definitive (x-linked, ClinGen) PMID:19605684 PMID:22885700; supportive (autosomal dominant, Orphanet) PMID:22885700
- MAU2 (MAU2 sister chromatid cohesion factor): supportive (autosomal dominant, Orphanet) PMID:32433956 PMID:37962004
- NIPBL (NIPBL cohesin loading factor): definitive (autosomal dominant, ClinGen) PMID:15146185 PMID:15146186; supportive (autosomal dominant, Orphanet) PMID:20301283
- RAD21 (RAD21 cohesin complex component): definitive (autosomal dominant, ClinGen) PMID:17567667 PMID:22633399; supportive (autosomal dominant, Orphanet) PMID:22633399
- SMC1A (structural maintenance of chromosomes 1A): supportive (autosomal dominant, Orphanet) PMID:20301283
- SMC3 (structural maintenance of chromosomes 3): definitive (autosomal dominant, ClinGen) PMID:11983169 PMID:17273969; supportive (autosomal dominant, Orphanet) PMID:20301283
